Kinase: MKNK2 (MAPK interacting serine/threonine kinase 2)
Species: Homo sapiens
Database: KEA3, prePPI library
Content: binding partners predicted by PrePPI

Interacting proteins (401):
GAK, VARS1, RICTOR, TNRC6A, MAPKAPK2, PAK6, TRIO, EIF1B, PRKACA, TSSK2, ERN1, MTOR, BAG3, ROCK2, PRKG1, STRADB, RPS6KA4, PRKCD, RPS8, GSK3A, STK31, MAST4, PRKCE, MARK1, TUBB,
CDK11A, CSNK1A1L, MAPK13, PIK3R4, CLK3, PRKAR2B, PRKD3, PTK2, ITK, NUAK2, YWHAZ, SRC, MAPK14, PRKCZ, JAK1, RPL4, PDPK1, NEK3, DMPK, EIF4B, SIK3, MAPK6, EPHB6, PLK3, SGK3,
VCL, HIPK1, TSSK1B, LATS1, MAST3, CILK1, ILK, CDK16, VBP1, CAMK2A, SQSTM1, PRKCB, NCK1, SFN, CDC42BPA, RBM38, LIMK2, WWP2, MAP3K2, PRKCG, CSNK1A1, MAPK9, LATS2, EP300, PAK4,
JAK2, CDK9, SMAD3, CSTF2, NEK10, PRKAR2A, SBK2, MDM2, AURKA, NFKBIA, RPS6KB1, PRKCI, RPS5, HDAC1, TNK2, MAP3K3, NRBP1, MKNK1, VRK1, MAP3K1, RBM26, STK36, YBX1, DAPK3, MAP2K2,
KDM4B, HRAS, OXSR1, PRKG2, EXOC3, HSPB1, BRSK2, FZR1, CDK11B, NEK8, EIF4E2, EEF1G, ABTB1, UBE2D2, NR1H2, CSK, EEF1D, MRRF, CDK5, RPS6KA1, SYK, SYMPK, CSNK2A3, MARK4, MATK,
MAP2K3, BHLHE41, ABL1, PRKCQ, KSR1, TRIB1, MAPK3, MAST1, SCYL1, STK3, BCL3, RPS2, MAPK11, VHL, STK11, PLK4, AAK1, UHMK1, BAG6, PRKAR1B, GRB2, PRKY, STAT5A, DDX1, CELF1,
FBXW5, MAPK8, RPS6KC1, EEF2K, CDK2, HGS, GRK2, NOLC1, PSKH1, CCND1, PRKD2, NUDT21, ADCK1, SPEG, RPL7A, RPS6KB2, NCK2, SEC24C, SIK1, PSMD4, TRIB2, TYK2, PDPK2P, FEM1A, GCN1,
COQ8A, CHUK, HIPK3, EIF4EBP1, EIF4E, PTK6, CSNK1D, POLDIP3, NUAK1, CCNB1, DYRK1A, UBE2D3, RPS11, HIPK2, CAMK1D, BTK, CDC42BPG, VCP, NRK, EIF2AK1, FLNA, RPL18, LMTK2, CTNNB1, EZR,
MAP4K5, IKBKB, DCLK1, TUBB4A, STK40, YWHAE, INSR, NEK6, VRK3, PIM3, PRKD1, TSSK6, MARK3, SBK1, ZMYM1, STK4, GRK6, PRKCA, HCK, PLK2, PTK2B, RPS6KA2, YWHAG, CSNK1G1, FYN,
STK32C, CDC42BPB, SEC24B, TICAM1, EPHA5, USP15, JAK3, PKM, CSNK2A2, EIF4E1B, RPL13, PRKACG, SOCS1, MAP4K3, CAMK1, PKN2, STK32B, TUT7, FES, PAK1, EIF1, NEK9, STK24, POLR2A, GRK4,
PKN1, ERBB2, CDKL2, CD99L2, STK38L, EEF2, CIT, AGO2, MAPKAPK5, EIF2AK4, TGFBR1, RPS10, ESR2, RPS6KL1, PRKACB, DAPK2, ZFP36L1, PPP1R15A, PKN3, CDK13, MAP3K4, TUBB4B, EIF4G1, ULK3, CCND3,
PLXNA3, NEK11, RAD23B, MAP3K11, EIF4G2, SRPK1, EEF1B2, STK33, LRRK2, STK25, MYLK, MAP4K1, TRAP1, MIF, PABPC1, UPF1, CAMKK2, BRCA1, PRKAA1, HSP90AA1, CALR, CNPPD1, GRK1, RPL5, PIM1,
PAK2, RPL27A, EIF2AK3, RAF1, MADD, MAPKAPK3, CDK4, MAP3K5, ELAVL1, MAPK12, GSK3B, RAB5B, RBM4, AKT3, GRK5, MELK, RAB11FIP2, MARK2, TRIB3, CUL2, IRAK1, MAK, CSNK1E, PXK, PML,
LIMK1, PRKCH, EPHB4, USP2, ULK2, TNIK, SHC1, MAP3K7, HAUS7, MAP2K7, MAP2K1, YWHAB, MAP3K13, CRKL, CDKL1, PEAK1, MAPK7, MAPK1, RIPK1, CAMK2G, RPS4X, AKT1, PHKG2, NPR1, DYRK1B,
MAP3K19, CSNK2A1, GRK7, KHSRP, CDK10, WNK2, MAP4K2, MAP3K6, PRKX, MKNK2, HSP90AB1, TAOK2, PHKG1, TRAF2, MINK1, MAST2, KALRN, RPL22, EIF3B, BRAF, NIM1K, ESR1, STAT1, SIK2, HIPK4,
YWHAQ, AKT2, ERBB3, MAP3K8, WDR46, MSN, APP, EGFR, FGFR2, CSNK1G2, ULK1, CAMKK1, TAOK3, RBX1, PSKH2, TRIM28, TSC2, CAMKV, MAPK10, PLK1, ARAF, STAT3, SMG5, TESK1, EIF4G3,
MAP3K14
